regulation of multicellular organismal development
Homo sapiens, Harmonizome dataset GO Biological Process Annotations 2025

Any process that modulates the frequency, rate or extent of multicellular organismal development. (Gene Ontology, GO_2000026)

Link: http://amigo.geneontology.org/amigo/term/GO:2000026
Set type: biological process
Association: gene-biological process associations from curated gene annotations
Measurement: association by literature curation

Genes (59):
ACTL6A, ACTR5, ACTR8, ALOX15B, BAG6, BLTP1, BRD1, BRPF3, CCSAP, CD24, CDK1, DHX36, DR1, DUSP6, EHMT1, GATA3, GBX1, GBX2, GFI1B, HPSE, ING5, INO80, INO80B, INO80C, INO80D,
INO80E, INSR, KAT14, KAT2A, KAT2B, KAT6A, KAT6B, MBIP, MCRS1, MEAF6, MYSM1, NFRKB, NIPBL, OAS2, PKP3, PTN, RAB14, RACGAP1, RUVBL1, RUVBL2, SCX, SGF29, SOX17, SPAAR, TADA2A,
TADA3, TFPT, TNN, TRIP12, UCHL5, WDR5, YEATS2, YY1, ZZZ3
